Organism: Homo sapiens
Source: GenCC gene-disease validity submissions

Genes (1):
- RPL10L (ribosomal protein L10 like): limited (unknown, Labcorp Genetics (formerly Invitae)) PMID:32111475

Disease: spermatogenic failure 63
Identifier: MONDO:0030515
